# supraoptic commissure

Organism: Danio rerio
Source: Alliance of Genome Resources curated wild-type expression
Aspect: zebrafish anatomy

Genes expressed here (1):
- otpb (orthopedia homeobox b): (Pharyngula:Prim-5, RNA in situ) PMID:17074092; (Pharyngula:Prim-25, RNA in situ) PMID:17074092

Identifier: ZFA:0000690
Parent terms: is a diencephalic white matter
